Organism: Gallus gallus
Source: Gene Ontology annotations
Aspect: biological process
Evidence codes: IEA electronic annotation

Genes annotated directly (1):
- SCARB1 (scavenger receptor class B member 1): involved in, IEA

GO term: lipopolysaccharide transport
The directed movement of lipopolysaccharides into, out of or within a cell, or between cells, by means of some agent such as a transporter or pore. A lipopolysaccharide is any of a group of related, structurally complex components of the outer membrane of Gram-negative bacteria. Lipopolysaccharides consist three covalently linked regions, lipid A, core oligosaccharide, and an O side chain. Lipid A is responsible for the toxicity of the lipopolysaccharide.
Identifier: GO:0015920
Synonyms: LPS transport
Parent terms: is a lipid transport; is a carbohydrate derivative transport
